Organism: Homo sapiens
Source: Enrichr library Rummagene transcription factors
Set type: gene sets mined from supplementary tables of open-access papers
Resource: https://rummagene.com/

Genes (49):
- AGBL4 (AGBL carboxypeptidase 4)
- ASB4 (ankyrin repeat and SOCS box containing 4)
- ATP2A1 (ATPase sarcoplasmic/endoplasmic reticulum Ca2+ transporting 1)
- BCDIN3D (BCDIN3 domain containing RNA methyltransferase)
- CALCR (calcitonin receptor)
- CBLN1 (cerebellin 1 precursor)
- CCDC171 (coiled-coil domain containing 171)
- DMXL2 (Dmx like 2)
- EPB41L4B (erythrocyte membrane protein band 4.1 like 4B)
- ERBB4 (erb-b2 receptor tyrosine kinase 4)
- ETS2 (ETS proto-oncogene 2, transcription factor)
- FHIT (fragile histidine triad diadenosine triphosphatase)
- FOXO3 (forkhead box O3)
- GALNT10 (polypeptide N-acetylgalactosaminyltransferase 10)
- GBE1 (1,4-alpha-glucan branching enzyme 1)
- GRB14 (growth factor receptor bound protein 14)
- GRID1 (glutamate ionotropic receptor delta type subunit 1)
- GRP (gastrin releasing peptide)
- HNF4G (hepatocyte nuclear factor 4 gamma)
- HSD17B12 (hydroxysteroid 17-beta dehydrogenase 12)
- ILRUN (inflammation and lipid regulator with UBA-like and NBR1-like domains)
- INO80E (INO80 complex subunit E)
- KAT8 (lysine acetyltransferase 8)
- KCTD15 (potassium channel tetramerization domain containing 15)
- LRP1B (LDL receptor related protein 1B)
- MC4R (melanocortin 4 receptor)
- MTCH2 (mitochondrial carrier 2)
- NAV1 (neuron navigator 1)
- NEGR1 (neuronal growth regulator 1)
- NLRC3 (NLR family CARD domain containing 3)
- NRXN3 (neurexin 3)
- PGPEP1 (pyroglutamyl-peptidase I)
- POC5 (POC5 centriolar protein)
- QPCTL (glutaminyl-peptide cyclotransferase like)
- RALYL (RALY RNA binding protein like)
- RARB (retinoic acid receptor beta)
- RMC1 (regulator of MON1-CCZ1)
- SBK1 (SH3 domain binding kinase 1)
- SEC16B (SEC16 homolog B, endoplasmic reticulum export factor)
- SMG6 (SMG6 nonsense mediated mRNA decay factor)
- TAL1 (TAL bHLH transcription factor 1, erythroid differentiation factor)
- TCF7L2 (transcription factor 7 like 2)
- TFAP2B (transcription factor AP-2 beta)
- TLR4 (toll like receptor 4)
- TOMM40 (translocase of outer mitochondrial membrane 40)
- TRIM66 (tripartite motif containing 66)
- USP37 (ubiquitin specific peptidase 37)
- ZC3H4 (zinc finger CCCH-type containing 4)
- ZFP64 (ZFP64 zinc finger protein)

Set: PMC9091241-41598 2022 11720 MOESM2 ESM.docx-89-CREB1 CREB1
Study: PMC9091241
